nutrient utilization: decreased (His-Leu)
Saccharomyces cerevisiae S288C, Saccharomyces Genome Database phenotype annotations

Parent terms: is a nutrient utilization: decreased

Genes whose perturbation gives this phenotype (57):
- RAD6 (E2 ubiquitin-conjugating protein RAD6): null, systematic mutation set, cultured in minimal medium containing histidine, lysine, ura, decreased ability to utilize the His-Leu dipeptide resulting in poor growth relative to the wildtype PMID:16361226
- ELF1 (Elf1p): null, systematic mutation set, cultured in minimal medium containing histidine, lysine, ura, decreased ability to utilize the His-Leu dipeptide resulting in poor growth relative to the wildtype PMID:16361226
- UBP14 (ubiquitin-specific protease UBP14): null, systematic mutation set, cultured in minimal medium containing histidine, lysine, ura, decreased ability to utilize the His-Leu dipeptide resulting in poor growth relative to the wildtype PMID:16361226
- TAF14 (TATA-binding protein-associated factor TAF14): null, systematic mutation set, cultured in minimal medium containing histidine, lysine, ura, decreased ability to utilize the His-Leu dipeptide resulting in poor growth relative to the wildtype PMID:16361226
- HFA1 (acetyl-CoA carboxylase HFA1): null, systematic mutation set, cultured in minimal medium containing histidine, lysine, ura, decreased ability to utilize the His-Leu dipeptide resulting in poor growth relative to the wildtype PMID:16361226
- HTD2 (hydroxyacyl-thioester dehydratase HTD2): null, systematic mutation set, cultured in minimal medium containing histidine, lysine, ura, decreased ability to utilize the His-Leu dipeptide resulting in poor growth relative to the wildtype PMID:16361226
- THP1 (Thp1p): null, systematic mutation set, cultured in minimal medium containing histidine, lysine, ura, decreased ability to utilize the His-Leu dipeptide resulting in poor growth relative to the wildtype PMID:16361226
- NFU1 (Nfu1p): null, systematic mutation set, cultured in minimal medium containing histidine, lysine, ura, decreased ability to utilize the His-Leu dipeptide resulting in poor growth relative to the wildtype PMID:16361226
- GCV3 (glycine decarboxylase subunit H): null, systematic mutation set, cultured in minimal medium containing histidine, lysine, ura, decreased ability to utilize the His-Leu dipeptide resulting in poor growth relative to the wildtype PMID:16361226
- PDX1 (Pdx1p): null, systematic mutation set, cultured in minimal medium containing histidine, lysine, ura, decreased ability to utilize the His-Leu dipeptide resulting in poor growth relative to the wildtype PMID:16361226
- HFM1 (DNA helicase): null, systematic mutation set, cultured in minimal medium containing histidine, lysine, ura, decreased ability to utilize the His-Leu dipeptide resulting in poor growth relative to the wildtype PMID:16361226
- PDB1 (pyruvate dehydrogenase (acetyl-transferring) subunit E1 beta): null, systematic mutation set, cultured in minimal medium containing histidine, lysine, ura, decreased ability to utilize the His-Leu dipeptide resulting in poor growth relative to the wildtype PMID:16361226
- MCT1: null, systematic mutation set, cultured in minimal medium containing histidine, lysine, ura, decreased ability to utilize the His-Leu dipeptide resulting in poor growth relative to the wildtype PMID:16361226
- RPL21A (60S ribosomal protein eL21 RPL21A): null, systematic mutation set, cultured in minimal medium containing histidine, lysine, ura, decreased ability to utilize the His-Leu dipeptide resulting in poor growth relative to the wildtype PMID:16361226
- BYE1 (Bye1p): null, systematic mutation set, cultured in minimal medium containing histidine, lysine, ura, decreased ability to utilize the His-Leu dipeptide resulting in poor growth relative to the wildtype PMID:16361226
- MGR2 (Mgr2p): null, systematic mutation set, cultured in minimal medium containing histidine, lysine, ura, decreased ability to utilize the His-Leu dipeptide resulting in poor growth relative to the wildtype PMID:16361226
- OAR1 (3-oxoacyl-): null, systematic mutation set, cultured in minimal medium containing histidine, lysine, ura, decreased ability to utilize the His-Leu dipeptide resulting in poor growth relative to the wildtype PMID:16361226
- REG1 (protein phosphatase regulator REG1): null, systematic mutation set, cultured in minimal medium containing histidine, lysine, ura, decreased ability to utilize the His-Leu dipeptide resulting in poor growth relative to the wildtype PMID:16361226
- ISA1 (Fe-binding Fe/S cluster assembly protein ISA1): null, systematic mutation set, cultured in minimal medium containing histidine, lysine, ura, decreased ability to utilize the His-Leu dipeptide resulting in poor growth relative to the wildtype PMID:16361226
- YJL175W: null, systematic mutation set, cultured in minimal medium containing histidine, lysine, ura, decreased ability to utilize the His-Leu dipeptide resulting in poor growth relative to the wildtype PMID:16361226
- SPO21 (Spo21p): null, systematic mutation set, cultured in minimal medium containing histidine, lysine, ura, decreased ability to utilize the His-Leu dipeptide resulting in poor growth relative to the wildtype PMID:16361226
- RPN4 (stress-regulated transcription factor RPN4): null, systematic mutation set, cultured in minimal medium containing histidine, lysine, ura, decreased ability to utilize the His-Leu dipeptide resulting in poor growth relative to the wildtype PMID:16361226
- PHO85 (cyclin-dependent serine/threonine-protein kinase PHO85): null, systematic mutation set, cultured in minimal medium containing histidine, lysine, ura, decreased ability to utilize the His-Leu dipeptide resulting in poor growth relative to the wildtype PMID:16361226
- ELO3 (fatty acid elongase ELO3): null, systematic mutation set, cultured in minimal medium containing histidine, lysine, ura, decreased ability to utilize the His-Leu dipeptide resulting in poor growth relative to the wildtype PMID:16361226
- BEM4 (Bem4p): null, systematic mutation set, cultured in minimal medium containing histidine, lysine, ura, decreased ability to utilize the His-Leu dipeptide resulting in poor growth relative to the wildtype PMID:16361226
- LPD1 (dihydrolipoyl dehydrogenase): null, systematic mutation set, cultured in minimal medium containing histidine, lysine, ura, decreased ability to utilize the His-Leu dipeptide resulting in poor growth relative to the wildtype PMID:16361226
- MCK1 (serine/threonine/tyrosine protein kinase MCK1): null, systematic mutation set, cultured in minimal medium containing histidine, lysine, ura, decreased ability to utilize the His-Leu dipeptide resulting in poor growth relative to the wildtype PMID:16361226
- UBA3 (NEDD8-activating protein UBA3): null, systematic mutation set, cultured in minimal medium containing histidine, lysine, ura, decreased ability to utilize the His-Leu dipeptide resulting in poor growth relative to the wildtype PMID:16361226
- ILM1 (Ilm1p): null, systematic mutation set, cultured in minimal medium containing histidine, lysine, ura, decreased ability to utilize the His-Leu dipeptide resulting in poor growth relative to the wildtype PMID:16361226
- ASM4 (FG-nucleoporin ASM4): null, systematic mutation set, cultured in minimal medium containing histidine, lysine, ura, decreased ability to utilize the His-Leu dipeptide resulting in poor growth relative to the wildtype PMID:16361226
- SHP1 (protein phosphatase regulator SHP1): null, systematic mutation set, cultured in minimal medium containing histidine, lysine, ura, decreased ability to utilize the His-Leu dipeptide resulting in poor growth relative to the wildtype PMID:16361226
- YDR290W: null, systematic mutation set, cultured in minimal medium containing histidine, lysine, ura, decreased ability to utilize the His-Leu dipeptide resulting in poor growth relative to the wildtype PMID:16361226
- AIM22 (putative lipoate--protein ligase): null, systematic mutation set, cultured in minimal medium containing histidine, lysine, ura, decreased ability to utilize the His-Leu dipeptide resulting in poor growth relative to the wildtype PMID:16361226
- UBR1 (E3 ubiquitin-protein ligase UBR1): null, systematic mutation set, cultured in minimal medium containing histidine, lysine, ura, decreased ability to utilize the His-Leu dipeptide resulting in poor growth relative to the wildtype PMID:16361226
- SHM2 (glycine hydroxymethyltransferase SHM2): null, systematic mutation set, cultured in minimal medium containing histidine, lysine, ura, decreased ability to utilize the His-Leu dipeptide resulting in poor growth relative to the wildtype PMID:16361226
- HOF1 (formin-binding protein HOF1): null, systematic mutation set, cultured in minimal medium containing histidine, lysine, ura, decreased ability to utilize the His-Leu dipeptide resulting in poor growth relative to the wildtype PMID:16361226
- RPS9B (40S ribosomal protein uS4 RPS9B): null, systematic mutation set, cultured in minimal medium containing histidine, lysine, ura, decreased ability to utilize the His-Leu dipeptide resulting in poor growth relative to the wildtype PMID:16361226
- NPL3 (mRNA-binding protein NPL3): null, systematic mutation set, cultured in minimal medium containing histidine, lysine, ura, decreased ability to utilize the His-Leu dipeptide resulting in poor growth relative to the wildtype PMID:16361226
- BUD32 (serine/threonine protein kinase BUD32): null, systematic mutation set, cultured in minimal medium containing histidine, lysine, ura, decreased ability to utilize the His-Leu dipeptide resulting in poor growth relative to the wildtype PMID:16361226
- IPK1 (inositol pentakisphosphate 2-kinase): null, systematic mutation set, cultured in minimal medium containing histidine, lysine, ura, decreased ability to utilize the His-Leu dipeptide resulting in poor growth relative to the wildtype PMID:16361226
- CSA1 (Csa1p): null, systematic mutation set, cultured in minimal medium containing histidine, lysine, ura, decreased ability to utilize the His-Leu dipeptide resulting in poor growth relative to the wildtype PMID:16361226
- BUD28 (Dubious open reading frame; unlikely to encode a functional protein, based on available experimental and comparative sequence data; not conserved in closely related Saccharomyces species; 98% of ORF overlaps the verified gene RPL22A; diploid mutant displays a weak budding pattern phenotype in a systematic assay): null, systematic mutation set, cultured in minimal medium containing histidine, lysine, ura, decreased ability to utilize the His-Leu dipeptide resulting in poor growth relative to the wildtype PMID:16361226
- IRA2 (Ras GTPase activating protein IRA2): null, systematic mutation set, cultured in minimal medium containing histidine, lysine, ura, decreased ability to utilize the His-Leu dipeptide resulting in poor growth relative to the wildtype PMID:16361226
- RAD23 (Rad23p): null, systematic mutation set, cultured in minimal medium containing histidine, lysine, ura, decreased ability to utilize the His-Leu dipeptide resulting in poor growth relative to the wildtype PMID:16361226
- GCV2 (glycine decarboxylase subunit P): null, systematic mutation set, cultured in minimal medium containing histidine, lysine, ura, decreased ability to utilize the His-Leu dipeptide resulting in poor growth relative to the wildtype PMID:16361226
- YDR157W (uncharacterized protein): null, systematic mutation set, cultured in minimal medium containing histidine, lysine, ura, decreased ability to utilize the His-Leu dipeptide resulting in poor growth relative to the wildtype PMID:16361226
- MRE11 (MRX complex nuclease subunit): null, systematic mutation set, cultured in minimal medium containing histidine, lysine, ura, decreased ability to utilize the His-Leu dipeptide resulting in poor growth relative to the wildtype PMID:16361226
- ETR1 (enoyl-): null, systematic mutation set, cultured in minimal medium containing histidine, lysine, ura, decreased ability to utilize the His-Leu dipeptide resulting in poor growth relative to the wildtype PMID:16361226
- YDR015C: null, systematic mutation set, cultured in minimal medium containing histidine, lysine, ura, decreased ability to utilize the His-Leu dipeptide resulting in poor growth relative to the wildtype PMID:16361226
- CSF1 (Csf1p): null, systematic mutation set, cultured in minimal medium containing histidine, lysine, ura, decreased ability to utilize the His-Leu dipeptide resulting in poor growth relative to the wildtype PMID:16361226
- PRD1 (metalloendopeptidase): null, systematic mutation set, cultured in minimal medium containing histidine, lysine, ura, decreased ability to utilize the His-Leu dipeptide resulting in poor growth relative to the wildtype PMID:16361226
- STP2 (Stp2p): null, systematic mutation set, cultured in minimal medium containing histidine, lysine, ura, decreased ability to utilize the His-Leu dipeptide resulting in poor growth relative to the wildtype PMID:16361226
- ISA2 (Isa2p): null, systematic mutation set, cultured in minimal medium containing histidine, lysine, ura, decreased ability to utilize the His-Leu dipeptide resulting in poor growth relative to the wildtype PMID:16361226
- TSA1 (thioredoxin peroxidase TSA1): null, systematic mutation set, cultured in minimal medium containing histidine, lysine, ura, decreased ability to utilize the His-Leu dipeptide resulting in poor growth relative to the wildtype PMID:16361226
- YDR433W: null, systematic mutation set, cultured in minimal medium containing histidine, lysine, ura, decreased ability to utilize the His-Leu dipeptide resulting in poor growth relative to the wildtype PMID:16361226
- LAT1 (dihydrolipoyllysine-residue acetyltransferase): null, systematic mutation set, cultured in minimal medium containing histidine, lysine, ura, decreased ability to utilize the His-Leu dipeptide resulting in poor growth relative to the wildtype PMID:16361226
- DAL81 (Dal81p): null, systematic mutation set, cultured in minimal medium containing histidine, lysine, ura, decreased ability to utilize the His-Leu dipeptide resulting in poor growth relative to the wildtype PMID:16361226
